Gene group: Olfactory receptors, family 51 (OR51)
Species: Homo sapiens
Database: HGNC gene groups
Identifier: HGNC group 164
Parent terms: subgroup of Olfactory receptors (OR)

Members (44):
OR51A10P, OR51A1P, OR51A2, OR51A3P, OR51A4, OR51A5P, OR51A6P, OR51A7, OR51A8P, OR51A9P, OR51AB1P, OR51B2, OR51B3P, OR51B4, OR51B5, OR51B6, OR51B8P, OR51C1, OR51C4P, OR51D1, OR51E1, OR51E2, OR51F1, OR51F2, OR51F3P,
OR51F4P, OR51F5P, OR51G1, OR51G2, OR51H1, OR51H2P, OR51I1, OR51I2, OR51J1, OR51K1P, OR51L1, OR51M1, OR51N1P, OR51P1P, OR51Q1, OR51R1P, OR51S1, OR51T1, OR51V1
